SAMM50
Homo sapiens, Harmonizome dataset Pathway Commons Protein-Protein Interactions

SAMM50 sorting and assembly machinery component. This gene encodes a component of the Sorting and Assembly Machinery (SAM) of the mitochondrial outer membrane. The Sam complex functions in the assembly of beta-barrel proteins into the outer mitochondrial membrane.[provided by RefSeq, Jun 2011] (NCBI Entrez Gene Database, 25813)

Link: http://www.ncbi.nlm.nih.gov/gene/25813
Set type: interacting protein
Association: protein-protein associations from low-throughput or high-throughput protein-protein interaction data
Measurement: association by data aggregation

Genes (56):
- FANCE (FA complementation group E)
- DNAJC11 (DnaJ heat shock protein family (Hsp40) member C11)
- INF2 (inverted formin 2)
- NPM1 (nucleophosmin 1)
- ALYREF (Aly/REF export factor)
- RPS23 (ribosomal protein S23)
- SLC25A17 (solute carrier family 25 member 17)
- HNF4A (hepatocyte nuclear factor 4 alpha)
- FLOT1 (flotillin 1)
- PPP1R12A (protein phosphatase 1 regulatory subunit 12A)
- SERINC1 (serine incorporator 1)
- ERH (ERH mRNA splicing and mitosis factor)
- MEOX2 (mesenchyme homeobox 2)
- MRPL11 (mitochondrial ribosomal protein L11)
- MICOS10 (mitochondrial contact site and cristae organizing system subunit 10)
- TASOR2 (transcription activation suppressor family member 2)
- RHOT2 (ras homolog family member T2)
- NDUFS3 (NADH:ubiquinone oxidoreductase core subunit S3)
- RBMX (RNA binding motif protein X-linked)
- BCLAF1 (BCL2 associated transcription factor 1)
- NDUFB8 (NADH:ubiquinone oxidoreductase subunit B8)
- SSBP1 (single stranded DNA binding protein 1)
- MISP (mitotic spindle positioning)
- TOMM40 (translocase of outer mitochondrial membrane 40)
- DDX39B (DExD-box helicase 39B)
- SUZ12 (SUZ12 polycomb repressive complex 2 subunit)
- SQOR (sulfide quinone oxidoreductase)
- HSPA8 (heat shock protein family A (Hsp70) member 8)
- CHTOP (chromatin target of PRMT1)
- SURF1 (SURF1 cytochrome c oxidase assembly factor)
- C1QBP (complement C1q binding protein)
- PRMT1 (protein arginine methyltransferase 1)
- ALPP (alkaline phosphatase, placental)
- SDHA (succinate dehydrogenase complex flavoprotein subunit A)
- BCLAF3 (BCLAF1 and THRAP3 family member 3)
- CLTC (clathrin heavy chain)
- DDX39A (DExD-box helicase 39A)
- MTX1 (metaxin 1)
- UBC (ubiquitin C)
- POLDIP3 (DNA polymerase delta interacting protein 3)
- HNRNPUL1 (heterogeneous nuclear ribonucleoprotein U like 1)
- CHCHD6 (coiled-coil-helix-coiled-coil-helix domain containing 6)
- VDAC1 (voltage dependent anion channel 1)
- CHCHD3 (coiled-coil-helix-coiled-coil-helix domain containing 3)
- RPL17 (ribosomal protein L17)
- CLN3 (CLN3 lysosomal/endosomal transmembrane protein, battenin)
- CYC1 (cytochrome c1)
- TOMM22 (translocase of outer mitochondrial membrane 22)
- SPECC1 (sperm antigen with calponin homology and coiled-coil domains 1)
- ALPG (alkaline phosphatase, germ cell)
- MTX2 (metaxin 2)
- TMOD3 (tropomodulin 3)
- NDUFS8 (NADH:ubiquinone oxidoreductase core subunit S8)
- HNRNPM (heterogeneous nuclear ribonucleoprotein M)
- IMMT (inner membrane mitochondrial protein)
- MRPS11 (mitochondrial ribosomal protein S11)
